Organism: Homo sapiens
Source: Harmonizome dataset GAD Gene-Disease Associations
Set type: disease
Association: gene-disease associations curated from genetic association studies
Measurement: genetic association by data aggregation from genome-wide association and other genetic association studies

Genes (10):
FTO HLA-DQA1 HLA-DQB1 HLA-DRB1 IL2RA INS MICA PTPN22 TCF7L2 TSPAN8

Gene list: latent autoimmune diabetes
disease cluster belonging to disease group other (Genetic Association Database)
